# PMC5940387-oncotarget-09-21259-s002.xlsx-up-regulated-PSMB3

Organism: Homo sapiens
Source: Enrichr library Rummagene signatures
Set type: gene sets mined from supplementary tables of open-access papers
Resource: https://rummagene.com/

Labelled up (203):
AATF, ABCF1, ACBD3, ACLY, AKR1C1, AKR1C2, AKR1C3, AKR1C4, ANAPC5, ANGEL2, ANXA2, ANXA2P2, AP3B1, APH1A, ARF1, ASPM, ATP6V1F, B4GALT3, BOLA2, BOLA2B, BUB3, CAP2, CAPNS1, CASP2, CBX3,
CCDC34, CCDC97, CCNB2, CCT3, CD2BP2, CD34, CDC20, CDCA5, CDK4, CEP350, CFL1, CKAP4, CKAP5, COG2, COL4A1, COMMD4, COMMD5, COPA, CPSF3, CREB3L2, CS, CSE1L, CTNNA1, DCAF7, DCTN2,
DDX39A, DEDD, DENND5A, DKC1, DNAJB11, DPAGT1, DPF2, DPH2, DROSHA, DYNC1H1, EFTUD2, EIF2B4, EIF6, ENTREP3, EPRS1, EXOSC1, FAM20B, FEN1, FLAD1, FLOT1, FRMD8, FRMD8P1, GBA1, GLTP, GORASP2,
GPC3, GTF3C2, GTPBP4, HGS, HNRNPR, HSP90AB1, HSP90AB3P, HSPB1, ILK, INTS4, IRAK1, ISG20L2, KPNA4, KPNB1, LAMC1, LARP4B, LSM2, MACROH2A1, MANBAL, MCM3, MCM7, MCRS1, MED20, METTL13, MPZL1,
MRPS10, MRPS12, MTCH1, MTIF2, NAA10, NABP2, NAXE, NCAPG, NCOA6, NDRG3, NEU1, NIPA2, NME1, NOL11, NONO, NPLOC4, NUP107, NUP205, NUP62, NUSAP1, PARP1, PEA15, PHF5A, PIGC, PLOD3,
PLVAP, PODXL, POGK, POLR2G, POLR2H, POLR3C, PPM1G, PRC1, PRCC, PRPF3, PSMB4, PSMD4, PSME3, PTCD1, PTK2, PTPN1, PTPRF, PTTG1, PTTG2, PTTG3P, PUF60, PYCR2, RALA, REPIN1, RFX5,
RFXANK, RIC8A, RNF34, RPP21, SAE1, SARNP, SCAMP3, SCNM1, SF3B2, SF3B4, SHC1, SLC25A39, SLC26A6, SLC35A2, SLC39A1, SLC41A3, SMARCD1, SMG7, SNRPB, SNRPC, SNRPD2, SNX27, SPATS2, STIP1, STRADA,
SUPT16H, SWAP70, TAF10, TAX1BP1, THY1, TMCO1, TMEM101, TOMM40, TOMM40L, TOP2A, TUBA1A, TUBA1B, TUBG1, U2AF2, UBE2C, UBE2I, UBE2Z, USP3, USP39, VPS72, WDR70, XPNPEP1, YTHDF1, ZBTB22, ZBTB9,
ZC3HC1, ZNF207, ZYX

Study: PMC5940387
